PMC7924267-media-19.xlsx-up 8-Feature
Homo sapiens, Enrichr library Rummagene signatures

Study: PMC7924267
Set type: gene sets mined from supplementary tables of open-access papers
Resource: https://rummagene.com/

Labelled up (178):
ABHD17A, ABI3, ADAM8, ADAMTS10, ADGRE2, ADGRE5, ADGRG1, ADGRG5, AKAP17A, AKAP17BP, AKNA, AOAH, ARL4C, ARRB1, ARSG, ASCL2, AXIN1, BIN2, BNC2, CARD11, CCDC137, CCDC88C, CCL18, CCL3, CCL3L1,
CCL3L3, CCL4, CCL4L1, CCL4L2, CD244, CD247, CD300A, CD38, CEP78, CHST2, CHSY3, CST7, CTBP2, CTSW, CX3CR1, CYBA, DDX54, DENND2D, DGKZ, EFHD2, ERBB2, FCRL6, FES, FGR, FLNA,
GFOD1, GK5, GNPTAB, GPS1, GSAP, GSE1, GZMB, GZMH, HEG1, HIVEP3, HSH2D, IGF2R, IL2RB, IRF1, ITGAD, ITGAL, ITGAM, ITGAX, ITGB2, KIFC3, KLF2, KLRD1, LILRA1, LILRA2, LILRA3,
LILRA4, LILRA6, LILRB1, LILRB2, LILRB5, LINGO2, LITAF, LLGL2, LPCAT1, LYN, MATK, MBP, MCTP2, MIDN, MLC1, MMP23B, MNDA, MOB3A, MT-ATP6, MT-CO2, MT-CO3, MTSS1, MYBL1, MYO1F, MYO1G,
NBEAL2, NCAM1, NCR1, NFATC3, NKG7, NMUR1, NTNG2, OAS1, OPHN1, OSBPL5, PAXX, PDGFD, PDGFRB, PLAC8, PLEK, PLEKHG3, POFUT4, PPM1L, PPP2R2B, PRF1, PRR5, PRR5L, PRSS23, PTGDR, PTPN12,
PXN, PYHIN1, RAB37, RALGDS, RAP1GAP2, RASA3, RASGRP2, RASSF1, RGS3, RHBDF2, RIN3, RNF166, RNF213, S1PR5, SAMD3, SBK1, SERPINB6, SETBP1, SF3B1, SH3BP2, SIGIRR, SLC14A1, SLC1A7, SLC27A3, SLC38A10,
SLCO4C1, SLFN12, SLFN12L, SPON2, SSBP3, ST3GAL4, ST8SIA6, SUSD1, SYK, SYNE1, SYNE2, TBX21, TFDP2, TGFBR3, TMC8, TOGARAM2, TSEN54, TSPAN2, TSPAN32, TTC38, TXK, VAV3, VCL, XAF1, ZAP70,
ZBP1, ZBTB7A, ZEB2
